PRL (Homo sapiens): relations recorded in curated interaction databases

PRL interacts with BMP1 (IntAct/DIP) [PMID 17548836]; HLA-DQB2 (IntAct/BioGRID) [PMID 26186194, 28514442]; MEOX2 (BioGRID) [PMID 32296183]; PPIB (BioGRID/HPRD) [PMID 10935542]; PRLR (IntAct/DIP/HPRD) [PMID 1885580, 4369225, 9626554, 22325776, 23048206]; S100P (BioGRID) [PMID 36233301]; UBQLN4 (BioGRID) [PMID 11162551].
PRL is in a complex with PRLR (CORUM) [PMID 16556730].